Organism: Mus musculus
Source: Mouse Genome Informatics, Mammalian Phenotype annotations of single-gene genotypes

Genes whose perturbation gives this phenotype (3):
- Pacsin1 (protein kinase C and casein kinase substrate in neurons 1): Pacsin1<tm1.1Bqu>/Pacsin1<tm1.1Bqu> PMID:21926968
- Iqsec2 (IQ motif and Sec7 domain 2): Iqsec2<em1Csbg>/Iqsec2<+> PMID:31439632
- Cd81 (CD81 antigen): Cd81<tm1Lvy>/Cd81<tm1Lvy> PMID:12357429

Phenotype: increased hippocampus volume
deviation from the average range of the hippocampus volume compared to normal
Identifier: MP:0020082
Parent terms: is a enlarged hippocampus
